Fibroblast, Undefined, Bladder Cancer
Homo sapiens, CellMarker 2.0

Cell Ontology: CL:0000057
Papers: Single-cell RNA sequencing reveals the epithelial cell heterogeneity and invasive subpopulation in human bladder cancer. International journal of cancer 2021 (PMID 34480339)
Tissue: Undefined
Condition: Bladder Cancer

Marker genes (3):
- DCN (decorin): experiment (PMID 34480339)
- PDPN (podoplanin): experiment (PMID 34480339)
- TAGLN (transgelin): experiment (PMID 34480339)
